Familial Mixed Cryoglobulinemia
Homo sapiens, Rat Genome Database disease ontology annotations

Identifier: DOID:9004792
Synonyms: Meltzer Syndrome
Parent terms: is a cryoglobulinemia; is a genetic disease
Evidence codes: IAGP association of genotype and phenotype

Genes annotated directly (1):
- FCGR3A (Fc gamma receptor IIIa): treatment, IAGP PMID:21538321
